Effector T helper 1 cell, Undefined, Gastrointestinal cancer
Homo sapiens, CellMarker 2.0

Papers: Transcriptomic profiles of neoantigen-reactive T cells in human gastrointestinal cancers. Cancer cell 2022 (PMID 35413272)
Tissue: Undefined
Condition: Gastrointestinal cancer

Marker genes (1):
- HOPX (HOP homeobox): experiment (PMID 35413272)
